Organism: Homo sapiens
Source: Harmonizome

## negative regulation of dendritic cell differentiation
Any process that stops, prevents or reduces the frequency, rate or extent of dendritic cell differentiation. (Gene Ontology, GO_2001199)
Genes: HLA-G, LILRB1, TMEM176A, TMEM176B, ZBTB46

## thrombopoietin-mediated signaling pathway
A series of molecular signals initiated by the binding of a thrombopoietin to the thrombopoietin receptor on the surface of a cell, and ending with regulation of a downstream cellular process, e.g. transcription. (Gene Ontology, GO_0038163)
Genes: CIB1, THPO

## regulation of nucleotide catabolic process
Any process that modulates the frequency, rate or extent of the chemical reactions and pathways resulting in the breakdown of nucleotides. (Gene Ontology, GO_0030811)
Genes: EGLN1, RACK1, GSK3A, MAPK7, RAPGEF3

## neuroligin clustering
The clustering process in which neuroligins are localized to distinct domains in the cell membrane. Neuroligins are neuronal cell surface proteins on the postsynaptic membrane that mediate synapse formation between neurons. (Gene Ontology, GO_0097118)
Genes: NRXN1, NRXN2

## negative regulation of cardiac muscle contraction
Any process that stops, prevents, or reduces the frequency, rate or extent of cardiac muscle contraction. (Gene Ontology, GO_0055118)
Genes: ADORA1, PDE5A, PIK3CG

## osteoblast proliferation
The multiplication or reproduction of osteoblasts, resulting in the expansion of an osteoblast cell population. An osteoblast is a bone-forming cell which secretes an extracellular matrix. Hydroxyapatite crystals are then deposited into the matrix to form bone. (Gene Ontology, GO_0033687)
Genes: FIGNL1, JUNB, LRRC17, OSR2

## gastric emptying
The process in which the liquid and liquid-suspended solid contents of the stomach exit through the pylorus into the duodenum. (Gene Ontology, GO_0035483)
Genes: DRD3, UCN

## regulation of engulfment of apoptotic cell
Any process that modulates the frequency, rate or extent of engulfment of apoptotic cell. (Gene Ontology, GO_1901074)
Genes: ABCA7, ALOX15

## riboflavin biosynthetic process
The chemical reactions and pathways resulting in the formation of riboflavin (vitamin B2), the precursor for the coenzymes flavin mononucleotide (FMN) and flavin adenine dinucleotide (FAD). (Gene Ontology, GO_0009231)
Genes: RFK

## cellular response to hydroxyisoflavone
Any process that results in a change in state or activity of a cell (in terms of movement, secretion, enzyme production, gene expression, etc.) as a result of a hydroxyisoflavone stimulus. (Gene Ontology, GO_0071413)
Genes: UGT3A2

## negative regulation of eosinophil migration
Any process that stops, prevents or reduces the frequency, rate or extent of eosinophil migration. (Gene Ontology, GO_2000417)
Genes: CD300A, PTGER4

## b cell negative selection
Any process leading to negative selection in B cells. Mechanisms of negative selection include anergy and deletion. (Gene Ontology, GO_0002352)
Genes: BAK1, BAX

## cellular response to phosphate starvation
Any process that results in a change in state or activity of a cell (in terms of movement, secretion, enzyme production, gene expression, etc.) as a result of deprivation of phosphate. (Gene Ontology, GO_0016036)
Genes: COMT

## cd8-positive, alpha-beta t cell lineage commitment
The process in which an immature T cell becomes committed to becoming a CD8-positive, alpha-beta T cell. (Gene Ontology, GO_0043375)
Genes: BCL2

## nitrate catabolic process
The chemical reactions and pathways resulting in the breakdown of nitrates, inorganic or organic salts and esters of nitric acid. (Gene Ontology, GO_0043602)
Genes: POR

## regulation of neutrophil differentiation
Any process that modulates the frequency, rate or extent of neutrophil differentiation. (Gene Ontology, GO_0045658)
Genes: IKZF1

## adp transport
The directed movement of ADP, adenosine diphosphate, into, out of or within a cell, or between cells, by means of some agent such as a transporter or pore. (Gene Ontology, GO_0015866)
Genes: SLC25A17, SLC25A42, SLC25A6

## histidyl-trna aminoacylation
The process of coupling histidine to histidyl-tRNA, catalyzed by histidyl-tRNA synthetase. In tRNA aminoacylation, the amino acid is first activated by linkage to AMP and then transferred to either the 2'- or the 3'-hydroxyl group of the 3'-adenosine residue of the tRNA. (Gene Ontology, GO_0006427)
Genes: HARS1, HARS2

## kidney rudiment formation
The developmental process pertaining to the initial formation of a kidney rudiment from unspecified parts. A kidney is an organ that filters the blood and excretes the end products of body metabolism in the form of urine. (Gene Ontology, GO_0072003)
Genes: WNT9B

## dgdp phosphorylation
The process of introducing a phosphate group into dGDP, deoxyguanosine diphosphate, to produce dGTP. (Gene Ontology, GO_0006186)
Genes: AK9

## follicle-stimulating hormone secretion
The regulated release of follicle-stimulating hormone, a gonadotropic glycoprotein hormone secreted by the anterior pituitary. (Gene Ontology, GO_0046884)
Genes: TBX3

## d-aspartate transport
The directed movement of D-aspartate, the D-enantiomer of the anion of (2R)-2-aminobutanedioic acid, into, out of or within a cell, or between cells, by means of some agent such as a transporter or pore. (Gene Ontology, GO_0070777)
Genes: SLC1A1, SLC1A2, SLC1A3

## positive regulation of eosinophil migration
Any process that activates or increases the frequency, rate or extent of eosinophil migration. (Gene Ontology, GO_2000418)
Genes: ADAM8, CCL24, IL4

## mitochondrial trna wobble uridine modification
The process in which a uridine in position 34 of a mitochondrial tRNA is post-transcriptionally modified. (Gene Ontology, GO_0070899)
Genes: MTO1

## acinar cell differentiation
The epithelial cell differentiation process in which a relatively unspecialized cell acquires specialized features of an acinar cell, a secretory cell that is grouped together with other cells of the same type to form grape-shaped clusters known as acini. (Gene Ontology, GO_0090425)
Genes: PROX1

## photoreceptor cell fate commitment
The process in which the developmental fate of a cell becomes restricted such that it will develop into a photoreceptor cell. A photoreceptor cell is a cell that responds to incident electromagnetic radiation. Different classes of photoreceptor have different spectral sensitivities and express different photosensitive pigments. (Gene Ontology, GO_0046552)
Genes: IHH, OTX2

## epinephrine secretion
The regulated release of epinephrine by a cell. Epinephrine is a catecholamine hormone secreted by the adrenal medulla and a neurotransmitter, released by certain neurons and active in the central nervous system. (Gene Ontology, GO_0048242)
Genes: LY6E

## peptidyl-proline hydroxylation to 3-hydroxy-l-proline
The modification of peptidyl-proline to form 3-hydroxy-L-proline; catalyzed by procollagen-proline 3-dioxygenase. (Gene Ontology, GO_0018400)
Genes: CRTAP

## regulation of myeloid dendritic cell activation
Any process that modulates the frequency or rate of myeloid dendritic cell activation. (Gene Ontology, GO_0030885)
Genes: CD2, CD37, FLT3LG, IL10, TSPAN32

## regulation of metanephros size
Any process that modulates the size of a metanephric kidney. (Gene Ontology, GO_0035566)
Genes: AGTR2, PAX2


Collection: GO Biological Process Annotations 2015
